GO term: choloyl-CoA hydrolase activity
Species: Macaca mulatta
Database: Gene Ontology annotations
Description: Catalysis of the reaction: choloyl-CoA + H2O = cholate + CoA.
Identifier: GO:0033882
Parent terms: is a acyl-CoA hydrolase activity
Aspect: molecular function
Evidence codes: IEA electronic annotation

Genes annotated directly (1):
- ACOT8 (acyl-CoA thioesterase 8): enables, IEA
